Cytoplasmic ribosomal RNAs
Homo sapiens, HGNC gene groups

Identifier: HGNC group 1379
Parent terms: subgroup of Ribosomal RNAs
Child terms with annotated genes: 5S ribosomal RNAs (RNA5S) (17); Ribosomal 45S RNA clusters (RNR) (25); Ribosomal 45S rRNA genes outside of clusters (20)

5S ribosomal RNAs (RNA5S) (17):
- RNA5S11 (RNA, 5S ribosomal 11)
- RNA5S5 (RNA, 5S ribosomal 5)
- RNA5S10 (RNA, 5S ribosomal 10)
- RNA5S14 (RNA, 5S ribosomal 14)
- RNA5S2 (RNA, 5S ribosomal 2)
- RNA5S15 (RNA, 5S ribosomal 15)
- RNA5S8 (RNA, 5S ribosomal 8)
- RNA5S6 (RNA, 5S ribosomal 6)
- RNA5S9 (RNA, 5S ribosomal 9)
- RNA5S13 (RNA, 5S ribosomal 13)
- RNA5S3 (RNA, 5S ribosomal 3)
- RNA5S12 (RNA, 5S ribosomal 12)
- RNA5S17 (RNA, 5S ribosomal 17)
- RNA5S1 (RNA, 5S ribosomal 1)
- RNA5S7 (RNA, 5S ribosomal 7)
- RNA5S4 (RNA, 5S ribosomal 4)
- RNA5S16 (RNA, 5S ribosomal 16)

Ribosomal 45S RNA clusters (RNR) (25):
- RNA28S5 (RNA, 28S ribosomal 5)
- RNR5 (RNA, ribosomal 45S cluster 5)
- RNR3 (RNA, ribosomal 45S cluster 3)
- RNA28S4 (RNA, 28S ribosomal 4)
- RNA45S4 (RNA, 45S pre-ribosomal 4)
- RNA18S3 (RNA, 18S ribosomal 3)
- RNA45S5 (RNA, 45S pre-ribosomal 5)
- RNA45S3 (RNA, 45S pre-ribosomal 3)
- RNA28S3 (RNA, 28S ribosomal 3)
- RNA18S5 (RNA, 18S ribosomal 5)
- RNA28S2 (RNA, 28S ribosomal 2)
- RNR2 (RNA, ribosomal 45S cluster 2)
- RNR4 (RNA, ribosomal 45S cluster 4)
- RNA28S1 (RNA, 28S ribosomal 1)
- RNA5-8S2 (RNA, 5.8S ribosomal 2)
- RNA18S4 (RNA, 18S ribosomal 4)
- RNA5-8S4 (RNA, 5.8S ribosomal 4)
- RNA18S2 (RNA, 18S ribosomal 2)
- RNA45S1 (RNA, 45S pre-ribosomal 1)
- RNR1 (RNA, ribosomal 45S cluster 1)
- RNA45S2 (RNA, 45S pre-ribosomal 2)
- RNA18S1 (RNA, 18S ribosomal 1)
- RNA5-8S1 (RNA, 5.8S ribosomal 1)
- RNA5-8S3 (RNA, 5.8S ribosomal 3)
- RNA5-8S5 (RNA, 5.8S ribosomal 5)

Ribosomal 45S rRNA genes outside of clusters (20):
RNA18SN1, RNA18SN2, RNA18SN3, RNA18SN4, RNA18SN5, RNA28SN1, RNA28SN2, RNA28SN3, RNA28SN4, RNA28SN5, RNA45SN1, RNA45SN2, RNA45SN3, RNA45SN4, RNA45SN5, RNA5-8SN1, RNA5-8SN2, RNA5-8SN3, RNA5-8SN4, RNA5-8SN5
